# N-Phenyl-1H-2-indolecarboxamide

Organism: Homo sapiens
Source: Probes & Drugs

Targets (6):
- LMNA (lamin A/C): biochemical pActivity 4.45
- MAOA (monoamine oxidase A): biochemical pActivity 6.89
- MAOB (monoamine oxidase B): biochemical pActivity 6.64
- NPC1 (NPC intracellular cholesterol transporter 1): biochemical pActivity 5.4
- RAB9A (RAB9A, member RAS oncogene family): biochemical pActivity 5.6
- SMN1 (survival of motor neuron 1, telomeric): biochemical pActivity 4.95
